Transcription factor: Snapc4 (small nuclear RNA activating complex, polypeptide 4)
Species: Mus musculus
Database: DoRothEA
Confidence scale: A (highest, curated) to E (lowest, predicted from motifs or co-expression)

Confidence C, positive mode of regulation (29):
Tecpr1, Scap, Spg7, Elac2, Wdr59, Nup85, Lrsam1, Rint1, Zbtb48, Cactin, Dlk2, Prr19, Qtrt1, Brf1, Fbxl19, Mbd3, Pelp1, Tbcd, Parp2, Dnmt1, Rab40c, Wdr74, Pask, Tab1, Tmem259,
Myo9b, Zfp335, Prpf31, Anapc7
